ATP2A2
Homo sapiens, miEAA, miRTarBase mature

microRNAs (55):
- hsa-miR-223-5p
- hsa-miR-30c-5p
- hsa-miR-6886-3p
- hsa-miR-26b-5p
- hsa-let-7c-5p
- hsa-miR-186-5p
- hsa-miR-671-5p
- hsa-miR-3185
- hsa-miR-197-3p
- hsa-miR-3133
- hsa-miR-3941
- hsa-miR-4786-3p
- hsa-miR-4495
- hsa-miR-30e-5p
- hsa-miR-362-3p
- hsa-miR-5582-3p
- hsa-miR-511-3p
- hsa-miR-221-3p
- hsa-miR-142-3p
- hsa-miR-6884-3p
- hsa-miR-484
- hsa-miR-874-3p
- hsa-miR-100-5p
- hsa-miR-568
- hsa-miR-216b-3p
- hsa-miR-548ar-3p
- hsa-let-7a-5p
- hsa-miR-944
- hsa-miR-4781-5p
- hsa-miR-8485
- hsa-miR-548f-3p
- hsa-miR-30a-5p
- hsa-miR-4789-3p
- hsa-miR-25-3p
- hsa-miR-31-5p
- hsa-miR-548az-3p
- hsa-miR-575
- hsa-miR-92b-3p
- hsa-miR-4733-3p
- hsa-miR-548a-3p
- hsa-miR-30d-5p
- hsa-miR-1226-3p
- hsa-miR-3157-3p
- hsa-miR-32-5p
- hsa-miR-938
- hsa-let-7f-5p
- hsa-miR-3171
- hsa-miR-548e-3p
- hsa-miR-4676-5p
- hsa-miR-651-3p
- hsa-miR-92a-3p
- hsa-miR-329-3p
- hsa-miR-15b-5p
- hsa-miR-30b-5p
- hsa-let-7b-5p
